# cerebellar

Organism: Homo sapiens
Source: Harmonizome dataset Phosphosite Textmining Biological Term Annotations
Set type: biological term
Association: protein-biological term associations by occurrence of biological term in abstracts of publications describing phosphosite on protein
Measurement: association by text-mining

Genes (69):
- SUDS3 (SIN3A corepressor complex component SDS3)
- BRCA1 (BRCA1 DNA repair associated)
- RAF1 (Raf-1 proto-oncogene, serine/threonine kinase)
- NOS1 (nitric oxide synthase 1)
- RPH3A (rabphilin 3A)
- GRIA4 (glutamate ionotropic receptor AMPA type subunit 4)
- TCF3 (transcription factor 3)
- DUSP1 (dual specificity phosphatase 1)
- ADAM17 (ADAM metallopeptidase domain 17)
- CREB1 (cAMP responsive element binding protein 1)
- DCX (doublecortin)
- MAP2 (microtubule associated protein 2)
- FOXO1 (forkhead box O1)
- GUCY1B1 (guanylate cyclase 1 soluble subunit beta 1)
- DPYSL2 (dihydropyrimidinase like 2)
- CACNA1C (calcium voltage-gated channel subunit alpha1 C)
- PPP1R14A (protein phosphatase 1 regulatory inhibitor subunit 14A)
- MEF2A (myocyte enhancer factor 2A)
- KCNK10 (potassium two pore domain channel subfamily K member 10)
- PPP1R17 (protein phosphatase 1 regulatory subunit 17)
- PPP2CA (protein phosphatase 2 catalytic subunit alpha)
- GABRB3 (gamma-aminobutyric acid type A receptor subunit beta3)
- GRIA2 (glutamate ionotropic receptor AMPA type subunit 2)
- L1CAM (L1 cell adhesion molecule)
- NFKBIB (NFKB inhibitor beta)
- CDC20 (cell division cycle 20)
- PRKCG (protein kinase C gamma)
- CPEB1 (cytoplasmic polyadenylation element binding protein 1)
- MAPK8 (mitogen-activated protein kinase 8)
- PBK (PDZ binding kinase)
- ETV1 (ETS variant transcription factor 1)
- BAD (BCL2 associated agonist of cell death)
- MAPK3 (mitogen-activated protein kinase 3)
- TLE1 (TLE family member 1, transcriptional corepressor)
- GRIA1 (glutamate ionotropic receptor AMPA type subunit 1)
- AKT1 (AKT serine/threonine kinase 1)
- EIF2S1 (eukaryotic translation initiation factor 2 subunit alpha)
- FOXO3 (forkhead box O3)
- CAMK2B (calcium/calmodulin dependent protein kinase II beta)
- GRIN2C (glutamate ionotropic receptor NMDA type subunit 2C)
- GRIN1 (glutamate ionotropic receptor NMDA type subunit 1)
- NGFR (nerve growth factor receptor)
- TOM1L1 (target of myb1 like 1 membrane trafficking protein)
- RORA (RAR related orphan receptor A)
- GSK3A (glycogen synthase kinase 3 alpha)
- PDE5A (phosphodiesterase 5A)
- MEF2C (myocyte enhancer factor 2C)
- LMTK1 (lemur tail kinase 1)
- BCL2L11 (BCL2 like 11)
- ATXN10 (ataxin 10)
- GRID2 (glutamate ionotropic receptor delta type subunit 2)
- JUN (Jun proto-oncogene, AP-1 transcription factor subunit)
- NEUROD1 (neuronal differentiation 1)
- FOXG1 (forkhead box G1)
- BAX (BCL2 associated X, apoptosis regulator)
- RIMS1 (regulating synaptic membrane exocytosis 1)
- TP53 (tumor protein p53)
- FYN (FYN proto-oncogene, Src family tyrosine kinase)
- NF2 (NF2, moesin-ezrin-radixin like (MERLIN) tumor suppressor)
- NBN (nibrin)
- ATXN1 (ataxin 1)
- ITPR1 (inositol 1,4,5-trisphosphate receptor type 1)
- MAPK1 (mitogen-activated protein kinase 1)
- RET (ret proto-oncogene)
- GRIA3 (glutamate ionotropic receptor AMPA type subunit 3)
- GABRG2 (gamma-aminobutyric acid type A receptor subunit gamma2)
- GSK3B (glycogen synthase kinase 3 beta)
- MEF2D (myocyte enhancer factor 2D)
- DNER (delta/notch like EGF repeat containing)
